Organism: Mus musculus
Source: Gene Ontology annotations
Aspect: biological process
Evidence codes: IEA electronic annotation; ISO sequence orthology

Genes annotated directly (2):
- Spata18 (spermatogenesis associated 18): involved in, IEA; ISO
- Tafazzin (tafazzin, phospholipid-lysophospholipid transacylase): involved in, ISO

GO term: positive regulation of cardiolipin metabolic process
Any process that activates or increases the frequency, rate or extent of cardiolipin metabolic process.
Identifier: GO:1900210
Synonyms: activation of cardiolipin metabolism; positive regulation of cardiolipin metabolism; up regulation of cardiolipin metabolic process; up regulation of cardiolipin metabolism; up-regulation of cardiolipin metabolic process; up-regulation of cardiolipin metabolism
Parent terms: is a regulation of cardiolipin metabolic process; is a positive regulation of phospholipid metabolic process
Regulates: positively regulates cardiolipin metabolic process
